Organism: Homo sapiens
Source: Harmonizome dataset CCLE Cell Line Proteomics
Set type: cell line
Association: gene-cell line associations by differential expression of genes across cell lines
Measurement: protein expression by mass spectrometry

Genes (309):
VAMP7 GBP3 SOX13 SH3PXD2B OSBPL2 ZNF768 KCNK1 COA3 CCNH GNAI3 NRCAM CENPV ATP5MK SERPINB4 SPTBN4 CENPH CAVIN3 KBTBD2 SLC25A17 ALDH3A2 SLC44A2 TGM3 SYK SEC31A CRYBG1
POMT1 CBX2 NEMP1 CHMP2A XIRP1 FAAP100 BACE2 MOCS2 EFCAB7 TRMU HOMER1 HAGH CPSF2 TMC4 KDELR3 IL1RN SNX33 AGO3 SREK1 EPHA1 FAM241A UBR7 LYSMD2 GTF3C5 COQ5
RRN3 TCHH BCAT2 RBFOX2 VARS1 NEFH TFAP2C CAPRIN1 ACACA GLUL FYN NQO1 GRB10 RAD54B RDH13 DNAJA4 STON2 JADE1 CYB5R2 AP3D1 PAX1 TCIRG1 MAP2K1 YWHAB PLA2G4A
ERAP1 ASXL3 STC1 ALPP CLIP1 GALNT1 SEZ6L2 ATP1A3 ANP32A POR LCLAT1 EMC4 EMC7 NUFIP1 EEF1A1 RHOJ BCL2L2 CDK9 GPRASP2 GMNN TTC9 MIB2 KLC1 PCNT IGFBP5
MT1L SNX16 PACSIN3 MMP14 NECTIN1 BICC1 ARAF LIMD2 RPS2 BTF3 ZNF579 PLSCR3 EPS15L1 PAX6 TSPAN3 EXOC6 RNMT SCAPER NAA15 SDHC VAPA PTPN2 NCAPG2 CHKB GTF3C3
GMPR2 ZMYM2 DLG1 NOL7 KBTBD11 NKRF BCS1L ARL2BP SMARCD1 S100A11 JMY AFDN CBX1 BANP GSTK1 SIN3A UNC119B RPL11 DSC2 ATAD1 SF3B1 BHLHE41 JARID2 FMNL2 PRPF18
MED12 ASXL2 POLL CSTF3 KIF4A SLC25A25 KRT19 GNB1 KRT16 DSG3 COQ8A CYP20A1 IGF2R CRYL1 C1RL ST7 SLC23A2 CST7 COX19 MTRFR MUC4 STX3 CEP120 CLU PPA2
STON1 BARD1 ADIRF TUBB4B RRM2B CHD7 KDM5D PANK1 CWC15 DNM1L MARCHF6 WNT5A VAT1L ZDHHC13 CCNK FBXO42 ATP5ME HSPA2 INPPL1 MRM3 CCDC137 ALB PLEKHA3 JAG2 LRBA
SUN1 SMTN PUSL1 PCGF5 PIK3CB FAM168A KDM2A VGLL4 STK26 LARS2 AUP1 LAMC2 SPTBN1 GLRX3 PSMD6 METTL18 INTS6 NDUFS2 TRA2B SDR16C5 DMXL1 MTERF4 SLC41A3 TRPS1 ZNF185
FIG4 RPA1 ADGRG1 ECHS1 FBXO4 RAB21 PELI3 KDM5B KIF22 BTN2A1 MAN1B1 CLYBL PHF3 RPL37 PSPC1 PSG3 NAA40 DNAJC19 NELFB SKIC3 AP1AR EDC4 SQSTM1 ATXN7L3 FAT2
ABCF2 PRMT3 PLTP ABI2 KDSR TRIM29 PDK3 RBFA ATRX SLC7A6 KIF20A EHMT1 NDOR1 TSR3 SNRPD3 ZC2HC1A AKAP8 DOCK4 NFIC DRG2 BNIP3 RPS15 FASTKD4 G6PD TMEM167A
RPL35A RNF14 SPIRE1 SCN11A MRPS7 RBM41 TAF1C TMPPE DPY19L4 DHRSX GRHPR SNTB2 RAB14 ENPP4 ATP6V0A2 TTC9C MTCH2 CPOX MRPS18B ZHX2 RTF1 MMADHC SLC12A2 TP63 LIN52
MVD FRMD8 MRPS12 ARFGEF1 MORF4L2 RFX2 AKAP6 TFAP2A CBX5

Set: KMS27_HAEMATOPOIETIC_AND_LYMPHOID_TISSUE
Plasma Cell Myeloma cell line (Cancer Cell Line Encyclopedia)
Link: https://depmap.org/portal/cell_line/KMS27_HAEMATOPOIETIC_AND_LYMPHOID_TISSUE
